Organism: Homo sapiens
Source: Enrichr library Rummagene signatures
Set type: gene sets mined from supplementary tables of open-access papers
Resource: https://rummagene.com/

Labelled down (26):
GRIN2B ADNP POGZ TNRC6B KATNAL2 KMT2E DIP2A RIMS1 NCKAP1 WDFY3 WAC ANKRD11 TBR1 KDM6B PHF2 GIGYF1 CHD2 FOXP1 MED13L KDM5B DSCAM ANK2 TCF7L2 DYRK1A SCN2A
ARID1B

Set: PMC4872454-tp201630x8.xlsx-ASD DN rLGD-CHD8
Study: PMC4872454
